Organism: Caenorhabditis elegans
Source: WormEnrichr library Coexpression Predicted GO Biological Process 2018
Set type: genes predicted for the term from their co-expression with genes already linked to it

Genes (200):
unc-34, unc-80, gck-4, olrn-1, zfp-1, cpna-5, pac-1, che-12, unc-2, tub-2, dys-1, daf-3, unc-7, grh-1, vab-10, apa-2, exc-5, cca-1, twk-39, ldb-1, zag-1, unc-83, cdk-14, unc-68, lin-17,
let-805, set-16, tbc-17, pry-1, kin-2, pdfr-1, klc-2, unc-49, B0198.3, abts-3, nhr-3, gap-1, frm-1, egl-15, mrp-1, gpa-7, unc-33, acy-1, unc-51, sem-4, syg-2, ist-1, camt-1, frm-3, C24A8.6,
rbf-1, unc-31, aat-3, deb-1, fmi-1, abt-2, lad-2, eat-6, hgap-2, cfi-1, trk-1, gcy-22, emb-9, egl-8, spc-1, nca-2, cccp-1, unc-10, trp-2, tpa-1, unc-64, hlb-1, mgl-2, sup-37, bug-1,
marc-5, acy-3, lrp-2, syg-1, unc-79, unc-36, mca-3, unc-77, kpc-1, plx-2, lrch-1, nep-2, exc-7, twk-8, egl-19, madd-2, ckr-2, shn-1, clip-1, ptp-3, nkb-1, unc-70, sma-9, par-1, lin-59,
gon-1, rig-6, ten-1, nlg-1, unc-104, nhl-1, egl-2, unc-44, tln-1, gpb-1, pat-12, unc-13, ZC190.4, qui-1, cst-2, ceh-14, plc-1, hif-1, egl-10, unc-14, ceh-18, kin-36, rpm-1, tom-1, lgc-39,
unc-41, tmc-1, gbb-1, dlk-1, pde-1, pde-3, kin-29, dep-1, dgk-1, ajm-1, ida-1, unc-18, ncr-1, rimb-1, dyc-1, myrf-2, vps-50, pde-6, unc-53, tax-6, unc-103, mrp-2, atgp-1, unc-82, lrk-1,
sad-1, dop-5, ccb-1, tank-1, jnk-1, grk-2, dyn-1, eps-8, jac-1, gpcp-1, aex-3, mbl-1, unc-116, F54D1.6, feh-1, dre-1, lin-2, toca-1, hda-4, zfh-2, pezo-1, unc-73, epg-5, unc-16, mec-1,
ace-2, unc-9, mlk-1, daf-8, pde-4, jph-1, cdh-3, slt-1, vhp-1, daf-5, lin-14, kin-1, rbc-1, plx-1, slo-1, zoo-1, che-3, pat-2, kcc-2, syd-1, ptl-1, vab-19, unc-63, bar-1, F43B10.1

Gene set: long-term memory (GO:0007616)
